Organism: Homo sapiens
Source: miEAA, NPInter mature

microRNAs (130):
hsa-miR-30a-3p, hsa-miR-337-3p, hsa-miR-455-3p, hsa-miR-129-2-3p, hsa-miR-302e, hsa-miR-543, hsa-miR-641, hsa-miR-153-3p, hsa-miR-4264, hsa-miR-1178-3p, hsa-miR-34b-3p, hsa-miR-520c-3p, hsa-miR-3065-3p, hsa-miR-3145-3p, hsa-miR-1271-5p, hsa-miR-195-3p, hsa-miR-548o-3p, hsa-miR-221-3p, hsa-miR-181a-2-3p, hsa-miR-1208, hsa-miR-4252, hsa-miR-3168, hsa-miR-205-3p, hsa-miR-7-2-3p, hsa-miR-3121-3p,
hsa-miR-106b-3p, hsa-miR-106a-3p, hsa-miR-500a-3p, hsa-miR-577, hsa-miR-3161, hsa-miR-3143, hsa-miR-218-1-3p, hsa-miR-513b-5p, hsa-miR-1183, hsa-miR-130a-3p, hsa-miR-592, hsa-miR-302b-3p, hsa-miR-16-2-3p, hsa-miR-616-3p, hsa-miR-520g-3p, hsa-miR-34a-3p, hsa-miR-590-3p, hsa-miR-302a-3p, hsa-miR-548a-3p, hsa-miR-3163, hsa-miR-548f-3p, hsa-miR-557, hsa-miR-20a-3p, hsa-miR-32-3p, hsa-miR-767-3p,
hsa-miR-23b-3p, hsa-miR-148a-3p, hsa-miR-494-3p, hsa-miR-507, hsa-miR-335-3p, hsa-miR-516b-3p, hsa-miR-450b-3p, hsa-miR-1323, hsa-miR-448, hsa-miR-3190-5p, hsa-miR-888-3p, hsa-miR-612, hsa-miR-519d-3p, hsa-miR-340-3p, hsa-miR-449c-3p, hsa-miR-2115-3p, hsa-miR-520a-3p, hsa-miR-302c-3p, hsa-miR-376a-3p, hsa-miR-549a-3p, hsa-miR-520f-3p, hsa-miR-124-3p, hsa-miR-548c-3p, hsa-miR-30c-1-3p, hsa-miR-34c-3p,
hsa-miR-491-3p, hsa-miR-3137, hsa-miR-371a-3p, hsa-miR-23a-3p, hsa-miR-933, hsa-miR-372-3p, hsa-miR-570-3p, hsa-miR-17-3p, hsa-miR-30d-3p, hsa-miR-516a-3p, hsa-miR-4770, hsa-miR-1277-3p, hsa-miR-143-3p, hsa-miR-617, hsa-miR-554, hsa-miR-30e-3p, hsa-miR-548l, hsa-miR-885-3p, hsa-miR-520h, hsa-miR-520b-3p, hsa-miR-376b-3p, hsa-miR-1244, hsa-miR-302d-3p, hsa-miR-548n, hsa-miR-2116-3p,
hsa-miR-9-3p, hsa-miR-520d-3p, hsa-miR-202-3p, hsa-miR-495-3p, hsa-miR-23c, hsa-miR-449a, hsa-miR-526b-3p, hsa-miR-1285-3p, hsa-miR-20b-3p, hsa-miR-505-3p, hsa-miR-548t-5p, hsa-miR-514b-3p, hsa-miR-376c-3p, hsa-miR-6088, hsa-miR-605-5p, hsa-miR-96-3p, hsa-miR-548e-3p, hsa-miR-2113, hsa-miR-30b-3p, hsa-miR-373-3p, hsa-miR-449b-3p, hsa-miR-548x-3p, hsa-miR-182-3p, hsa-miR-4277, hsa-miR-548u,
hsa-miR-93-3p, hsa-miR-524-3p, hsa-miR-520e-3p, hsa-miR-323a-3p, hsa-miR-499a-3p

microRNA set: ARID4A
